# C12orf65

Organism: Homo sapiens
Source: miEAA, miRTarBase mature

microRNAs (38):
hsa-miR-106a-5p, hsa-miR-106b-5p, hsa-miR-130b-3p, hsa-miR-150-5p, hsa-miR-17-5p, hsa-miR-186-3p, hsa-miR-192-5p, hsa-miR-20a-5p, hsa-miR-20b-5p, hsa-miR-215-5p, hsa-miR-222-3p, hsa-miR-302a-3p, hsa-miR-302b-3p, hsa-miR-302c-3p, hsa-miR-302d-3p, hsa-miR-302e, hsa-miR-331-3p, hsa-miR-372-3p, hsa-miR-373-3p, hsa-miR-4731-5p, hsa-miR-5089-5p, hsa-miR-512-3p, hsa-miR-519d-3p, hsa-miR-520a-3p, hsa-miR-520b-3p,
hsa-miR-520c-3p, hsa-miR-520d-3p, hsa-miR-520e-3p, hsa-miR-520g-3p, hsa-miR-520h, hsa-miR-526b-3p, hsa-miR-5589-5p, hsa-miR-5683, hsa-miR-576-3p, hsa-miR-619-5p, hsa-miR-6504-3p, hsa-miR-6506-5p, hsa-miR-93-5p
